Organism: Homo sapiens
Source: DoRothEA, low-confidence levels D and E
Confidence scale: A (highest, curated) to E (lowest, predicted from motifs or co-expression)

Confidence E, negative mode of regulation (384):
AADAT, ABCA10, ABCA6, ACKR2, ACTA2, ACTG2, ADAM19, ADAM33, ADAMTSL1, ADCY5, ADGRB3, ADGRG6, ADGRL3, ADH1B, ADRA1A, AEBP1, AFAP1L2, AMIGO2, ANGPTL5, ANGPTL7, ANKAR, ANTXR1, AOC3, AOX1, APOD,
ARHGAP20, ARHGAP28, ARHGAP29, ARHGEF25, ARMH4, ASPA, ASPN, ATL1, ATP1A2, ATP8B4, AXL, BHLHE22, BICC1, BNC2, BOC, BST1, C12orf75, C1QTNF2, C1QTNF7, C1S, C3, C6, C7, CACNA1C, CADM3,
CALD1, CALHM2, CALHM5, CAMK2G, CASQ2, CAV1, CAV2, CCDC102B, CCDC3, CCL13, CCN5, CDC14B, CDH6, CDK15, CEP126, CFH, CHRDL1, CHSY3, CLDN11, CLEC3B, CLIC4, CLIP3, CLMP, CLSTN2, CLU,
CNN1, CNRIP1, CNTFR, COL14A1, COL3A1, COL8A2, CPE, CPEB1, CPED1, CTNNA3, CUBN, CXCL12, CXCL14, CYBRD1, CYP1B1, CYP4X1, DAB1, DACT1, DACT3, DCN, DDR2, DKK2, DMRT3, DNM1, DZIP1,
EBF1, EBF2, EBF3, ECM2, ECSCR, EDNRA, EFEMP1, EMX2, ENPP3, ENTPD1, EPB41L2, EPHA3, EPS8, ESAM, ESR1, FAIM2, FAM110B, FAM180B, FAP, FAT4, FBLN1, FBLN2, FBLN5, FBXL2, FER,
FEZ1, FGF14, FGF2, FGF7, FGL2, FHL1, FHL5, FHOD3, FLNA, FLNC, FLRT2, FMO2, FMO3, FMOD, FN1, FOXC1, FOXC2, FOXD1, FOXD2, FOXL1, FOXP2, FOXS1, FREM1, FRZB, FST,
GAS1, GASK1A, GDF6, GLI1, GLIPR1, GLT8D2, GPC3, GPC6, GPX8, GRIK5, HACD4, HDX, HEY2, HGF, HHIP, HNMT, HOXC4, HOXC6, HTR1B, HTR2A, ID4, IFT52, IGDCC4, IGFBP6, IGSF10,
IL17RD, IL33, IRAG1, ISLR, ITGA11, ITGA8, ITGBL1, ITIH5, ITPR1, JAG1, JAM2, JAM3, JPH2, KCNAB1, KCNK17, KCNK2, KCNT2, KIAA1755, KLF8, KLHL30, LAMA3, LAMA4, LCNL1, LEPR, LHFPL6,
LINGO1, LMOD1, LPP, LRCH2, LRIG3, LTBP1, LVRN, MAGED2, MAP3K12, MATN2, MCAM, MEOX2, MFAP2, MFAP4, MFAP5, MGP, MICU3, MKX, MMP16, MMP2, MMRN2, MRGPRF, MSRB3, MYH10, MYH11,
MYOC, MYOCD, NAB1, NAV3, NECAB1, NFATC4, NKX6-1, NLGN1, NOTCH3, NOVA1, NR2F1, NR2F2, NRIP2, NT5E, NTF3, NTN1, NTRK2, NTRK3, NXPH3, OGN, OLFML1, OLFML2A, OLFML2B, OLFML3, OMD,
OPCML, OR51E2, OSR1, OSR2, PABPC5, PAPLN, PCDH18, PCOLCE2, PCSK5, PDE1A, PDE5A, PDE7B, PDGFRB, PDZRN3, PDZRN4, PEAR1, PELI2, PGR, PHLDB2, PI16, PLA2G4A, PLA2R1, PLCXD3, PLN, PLSCR4,
PLXDC2, PODN, PPFIA2, PPP1R12A, PPP1R12B, PRDM16, PRDM6, PRELP, PRIMA1, PRKG1, PROCR, PROS1, PRRT2, PRRX1, PRRX2, PTGDS, PTGER3, PTGIS, PTGS2, RANBP3L, RASL12, RBM24, RBMS3, RBPMS, RCAN2,
RECK, REEP1, RERG, RERGL, RGS6, RIMKLB, ROCK1, RSPO3, RUNX1T1, SATB2, SBSPON, SCARA3, SCARA5, SCN3A, SCN9A, SCRG1, SCUBE3, SDC2, SEMA3A, SEMA6D, SERPINF1, SERPING1, SERPINI1, SESTD1, SETBP1,
SFRP1, SFRP2, SGIP1, SHOX2, SLC17A7, SLC19A3, SLC1A7, SLC26A10P, SLIT2, SLIT3, SLITRK2, SMOC2, SORBS1, SORBS2, SOX5, SPIN1, STAB2, STAMBPL1, STARD9, STUM, SULF1, SVEP1, SYNE1, SYNPO2, TACR1,
TAGLN, TBX1, TBX2, TCEAL7, TCF4, TCF7L2, THSD1, TIMP2, TMEM200B, TMEM35A, TMOD2, TPBG, TPRG1, TRABD2B, TSHZ2, TSHZ3, TTLL7, TWIST1, UACA, UNC5C, VAT1L, VGLL3, VIM, VIPR2, VIT,
WIPF1, WSCD2, ZEB2, ZFHX4, ZFP36L1, ZFPM2, ZNF385D, ZNF423, ZNF521

Transcription factor: TBX18 (T-box transcription factor 18)
